LMX1A (LIM homeobox transcription factor 1 alpha)
Homo sapiens, ChEA3 tissue library, endocrine glands

Content: genes co-expressed with the factor in samples of this tissue

Co-expressed genes (300):
TBC1D3P6 RP11-681L4.2 RP11-163O19.3 OR1G1 PADI6 MARK2P13 RP11-546B8.6 SLC22A12 OR52B3P ENO1P2 FAM166AP3 SPATA31D2P RP11-504E21.1 PDX1 AZGP1P2 RP11-366M4.8 CTD-2126E3.5 CTC-499B15.1 OR6B1 ZSWIM5P2 PPP1R26P2 PPP1R26P5 MROH3P SPPL2C PUDPP1
RP11-679I18.4 TAS2R62P ESRRAP1 RP11-347H15.2 RP11-366M4.18 ZSWIM5P1 GAGE10 KRTAP5-8 CFHR5 RP11-561N12.5 RP11-147B8.4 RP11-85L21.5 VN1R76P RP11-126O22.6 TSPY3 TSPY2 ASNSP6 RP11-378I6.2 PTBP1P OR51F3P TMCO5A VAX1 CTC-360J11.7 OR8K5 CTBP2P7
REXO1L4P SPMAP1 OR8D4 NPAS4 OR7E15P RP11-744H18.1 OR10K1 TMEM89 SRIP1 IFNA4 TP53TG3E PLA2G2F CLUHP5 AADACL3 RP11-379K17.5 AC005014.5 TSPY8 SMARCE1P5 RP11-368M16.10 ZEB2P1 AC006466.5 AC092421.1 PYHIN5P CTD-2267G17.2 AC084121.17
ITM2BP1 RP11-597A11.4 LPCAT2BP AC136616.1 OR7E115P RP5-1059H15.1 RPSAP62 GAS2L2 OR4K14 OR13C9 TSPY10 CRISP1 IMPDH1P6 ATOH1 LL0XNC01-116E7.5 C4orf50 RPL31P52 RP11-20B24.3 CH17-13I23.2 RP11-25C15.1 CIMIP7 RFKP2 TRMT112P7 C3P1 FRG2LP
RP11-348A7.1 CYP2G2P CYP4F2 GUSBP10 DUX4L34 TSEN15P1 SLC38A8 SLAMF9 HM190170.1 AK4P2 RP11-1084J3.1 SNRPFP2 KRT8P7 RIMKLBP1 RP11-108N13.1 KRT8P47 FAM166AP2 RP11-635O16.1 TUBB4BP5 FAM90A21P DUX4L46 CYP4F34P XXBAC-B476C20.10 RP11-434C1.5 KIF2B
RP11-160C18.4 IFNA16 CEND1P1 RP11-391J13.1 RP11-306K13.1 RP11-126O22.7 AC023274.6 MTND5P3 RP11-323I15.2 ABCD1P3 RP11-213G2.5 OR3A2 C1GALT1P3 CTD-2022H16.1 RP11-351I21.6 RBM22P5 TRPC3 FUNDC2P4 RP11-548K12.4 HTR1B PPP2R2DP1 RP11-108B14.4 RP11-384B12.3 DUSP29 IL22RA2
CTD-3088G3.4 TBX10 SLC25A5P6 CCT4P1 AZGP1P1 UNC93A RP11-19G24.2 USP17L7 PRB1 TRIM49D2 RPS5P2 RP11-378J18.6 SSX7 RP11-451O13.1 OR5AW1P RP11-83A24.1 RP11-184C23.4 RP11-561O4.1 OR10G5P AC027124.2 DNM1P48 OR2T11 RP11-44F14.4 KCNH4 RP11-67H24.1
RP11-358N4.3 CH507-154B10.3 MRPS21P8 OR4C15 COL6A4P2 PCMTD1P7 RP11-96K14.1 RP11-3J11.1 PRAMEF5 AHCYP4 POM121L10P RP11-536C10.11 RP11-613H2.3 GS1-304P7.2 OR5P1P TRIM49D1 SPATC1 CTB-50L17.2 OR7E111P RP11-1325J9.1 H1-8 SNX33P1 AC112198.1 NOX3 CCIN
SDCBPP2 HMGB3P5 RP11-694I15.7 RP11-690C23.4 RP11-807H22.6 FEN1P1 CTD-2110K23.1 HMGA1P7 AF131216.1 AFG3L2P1 DUX4 AC087499.5 RP11-74E24.2 RP11-331F4.1 SNAI3 USP17L8 OR7E140P ZSWIM5P3 PGC CTD-2517O10.5 CTD-2224J9.7 RP11-9M16.3 RP11-71B7.1 TP53TG3C PTMAP1
OR5B2 ARMH1 PPP6R2P1 GRID2IP ETV3L CTD-2119L1.1 PFKFB1 DUSP8P2 SPDYE20P GARIN1A GUCY2GP RP11-548K12.3 CIMAP2 RP11-9E13.4 FAM194C SERBP1P3 CCDC63 LGALS16 MYF5 DUX4L37 CHRM1 MAFIP LDHAL6DP NLRP6 PPP1R10P1
SCOCP1 OLFM3 KCTD9P2 RP11-576C12.1 IGFL1P1 NPB RP11-492C2.1 SSX6P ISX RP11-506H20.2 MGAT4D OR7E4P RP11-287J9.1 RP11-176H8.3 TERT CTA-292E10.7 PIGZ RPL21P24 CTD-2272G21.2 TBC1D29P C16orf90 RP1-209B5.2 MICD RPL21P1 USP17L20
LCE1E CEACAMP1 OR10H4 FAM197Y2 DLK2 RLBP1 RPL34P6 TMEM252 UNC93B7 HOXA2 NCAN SNRPCP14 OR7E126P PDIA2 TUBG1P TP53TG3F SSX4 SSX4B GJC3 CLEC18B FXYD4 GAPDHP55 GOLGA6C PRR23D2 RP11-173M1.5
